gastric papillary adenocarcinoma
Mus musculus, Alliance of Genome Resources disease annotations

A papillary adenocarcinoma that is located in the stomach.

Identifier: DOID:5593
Synonyms: papillary adenocarcinoma of stomach
Parent terms: is a papillary adenocarcinoma; is a gastric adenocarcinoma
Evidence codes: IEA electronic annotation

Associated genes (2):
- Gli1 (GLI-Kruppel family member GLI1): marker via orthology, IEA based on GLI1 (Hsa)
- Smo (smoothened, frizzled class receptor): marker via orthology, IEA based on SMO (Hsa)
